Organism: Drosophila melanogaster
Source: Alliance of Genome Resources disease annotations
Evidence codes: IEA electronic annotation

Associated genes (1):
- betaTub56D (beta-Tubulin at 56D): implicated via orthology, IEA based on TUBB (Hsa)

Disease: congenital symmetric circumferential skin creases 1
A multiple benign circumferential skin creases on limbs characterized by folding of excess skin, which leads to ringed creases, primarily of the limbs, intellectual disability, cleft palate, and dysmorphic features that has material basis in heterozygous mutation in the TUBB gene on chromosome 6p21.33.
Identifier: DOID:0112242
Synonyms: CSCSC1; MULTIPLE BENIGN CIRCUMFERENTIAL SKIN CREASES ON LIMBS 1
Parent terms: is a autosomal dominant disease; is a multiple benign circumferential skin creases on limbs
